Curated Gene Ontology annotations of one organism
Evidence codes: EXP inferred from experiment; IDA direct assay

5-hydroxyfuranocoumarin 5-O-methyltransferase activity (molecular function, GO:0030752)
- BMT (Bergaptol O-methyltransferase): enables, EXP PMID:15009205

caffeate O-methyltransferase activity (molecular function, GO:0047763)
- COMT (Caffeic acid 3-O-methyltransferase): enables, EXP PMID:15009205

oxidoreductase activity, acting on paired donors, with incorporation or reduction of molecular oxygen, NAD(P)H as one donor, and incorporation of one atom of oxygen (molecular function, GO:0016709)
- CYP71AJ1 (Psoralen synthase): enables, IDA PMID:17068340

coumarin biosynthetic process (biological process, GO:0009805)
- CYP71AZ1 (5-OH-xanthotoxin synthase): involved in, IDA PMID:29971079

response to molecule of fungal origin (biological process, GO:0002238)
- CYP71AJ1: involved in, IDA PMID:17068340

intracellular membrane-bounded organelle (cellular component, GO:0043231)
- CYP71AJ1: located in, IDA PMID:17068340

Organism: Ammi majus
